Compounds and their targets, Probes & Drugs
Organism: Homo sapiens

PD146633: ICAM1 (biochemical pActivity 6.78); ITGAL (biochemical pActivity 6.78); ITGB2 (biochemical pActivity 6.78)
PD146888: ICAM1 (biochemical pActivity 6.8); ITGAL (biochemical pActivity 6.8); ITGB2 (biochemical pActivity 6.8)
PD147338: ICAM1 (biochemical pActivity 6.8); ITGAL (biochemical pActivity 6.8); ITGB2 (biochemical pActivity 6.8)
PD147531: ICAM1 (biochemical pActivity 6.8); ITGAL (biochemical pActivity 6.8); ITGB2 (biochemical pActivity 6.8)
PD147659: ICAM1 (biochemical pActivity 6.8); ITGAL (biochemical pActivity 6.8); ITGB2 (biochemical pActivity 6.8)
PD147760: ICAM1 (biochemical pActivity 6.8); ITGAL (biochemical pActivity 6.8); ITGB2 (biochemical pActivity 6.8)
PD147211: ICAM1 (biochemical pActivity 6.83); ITGAL (biochemical pActivity 6.83); ITGB2 (biochemical pActivity 6.83)
PD146788: ICAM1 (biochemical pActivity 6.85); ITGAL (biochemical pActivity 6.85); ITGB2 (biochemical pActivity 6.85)
PD146417: ICAM1 (biochemical pActivity 6.88); ITGAL (biochemical pActivity 6.88); ITGB2 (biochemical pActivity 6.88)
PD145658: ICAM1 (biochemical pActivity 6.89); ITGAL (biochemical pActivity 6.89); ITGB2 (biochemical pActivity 6.89)
PD147046: ICAM1 (biochemical pActivity 6.89); ITGAL (biochemical pActivity 6.89); ITGB2 (biochemical pActivity 6.89)
PD146853: ICAM1 (biochemical pActivity 6.9); ITGAL (biochemical pActivity 6.9); ITGB2 (biochemical pActivity 6.9)
PD145579: ICAM1 (biochemical pActivity 6.92); ITGAL (biochemical pActivity 6.92); ITGB2 (biochemical pActivity 6.92)
PD146673: ICAM1 (biochemical pActivity 6.92); ITGAL (biochemical pActivity 6.92); ITGB2 (biochemical pActivity 6.92)
PD146720: ICAM1 (biochemical pActivity 6.95); ITGAL (biochemical pActivity 6.95); ITGB2 (biochemical pActivity 6.95)
PD146900: ICAM1 (biochemical pActivity 6.95); ITGAL (biochemical pActivity 6.95); ITGB2 (biochemical pActivity 6.95)
PD147789: ICAM1 (biochemical pActivity 6.95); ITGAL (biochemical pActivity 6.95); ITGB2 (biochemical pActivity 6.95)
PD145846: ICAM1 (biochemical pActivity 6.96); ITGAL (biochemical pActivity 6.96); ITGB2 (biochemical pActivity 6.96)
PD145899: ICAM1 (biochemical pActivity 6.96); ITGAL (biochemical pActivity 6.96); ITGB2 (biochemical pActivity 6.96)
PD147145: ICAM1 (biochemical pActivity 6.96); ITGAL (biochemical pActivity 6.96); ITGB2 (biochemical pActivity 6.96)
PD147748: ICAM1 (biochemical pActivity 6.96); ITGAL (biochemical pActivity 6.96); ITGB2 (biochemical pActivity 6.96)
PD146397: ICAM1 (biochemical pActivity 6.97); ITGAL (biochemical pActivity 6.97); ITGB2 (biochemical pActivity 6.97)
PD145631: ICAM1 (biochemical pActivity 7.05); ITGAL (biochemical pActivity 7.05); ITGB2 (biochemical pActivity 7.05)
PD147888: ICAM1 (biochemical pActivity 7.05); ITGAL (biochemical pActivity 7.05); ITGB2 (biochemical pActivity 7.05)
PD146087: ICAM1 (biochemical pActivity 7.06); ITGAL (biochemical pActivity 7.06); ITGB2 (biochemical pActivity 7.06)
PD146145: ICAM1 (biochemical pActivity 7.06); ITGAL (biochemical pActivity 7.06); ITGB2 (biochemical pActivity 7.06)
PD146192: ICAM1 (biochemical pActivity 7.1); ITGAL (biochemical pActivity 7.1); ITGB2 (biochemical pActivity 7.1)
PD147537: ICAM1 (biochemical pActivity 7.1); ITGAL (biochemical pActivity 7.1); ITGB2 (biochemical pActivity 7.1)
PD145810: ICAM1 (biochemical pActivity 7.11); ITGAL (biochemical pActivity 7.11); ITGB2 (biochemical pActivity 7.11)
PD146108: ICAM1 (biochemical pActivity 7.12); ITGAL (biochemical pActivity 7.12); ITGB2 (biochemical pActivity 7.12)
PD146954: ICAM1 (biochemical pActivity 7.12); ITGAL (biochemical pActivity 7.12); ITGB2 (biochemical pActivity 7.12)
PD146294: ICAM1 (biochemical pActivity 7.14); ITGAL (biochemical pActivity 7.14); ITGB2 (biochemical pActivity 7.14)
PD059272: ICAM1 (biochemical pActivity 7.16); ITGAL (biochemical pActivity 7.16); ITGB2 (biochemical pActivity 7.16)
PD145784: ICAM1 (biochemical pActivity 7.16); ITGAL (biochemical pActivity 7.16); ITGB2 (biochemical pActivity 7.16)
PD146750: ICAM1 (biochemical pActivity 7.16); ITGAL (biochemical pActivity 7.16); ITGB2 (biochemical pActivity 7.16)
PD146874: ICAM1 (biochemical pActivity 7.16); ITGAL (biochemical pActivity 7.16); ITGB2 (biochemical pActivity 7.16)
PD146677: ICAM1 (biochemical pActivity 7.17); ITGAL (biochemical pActivity 7.17); ITGB2 (biochemical pActivity 7.17)
PD146867: ICAM1 (biochemical pActivity 7.21); ITGAL (biochemical pActivity 7.21); ITGB2 (biochemical pActivity 7.21)
PD146904: ICAM1 (biochemical pActivity 7.22); ITGAL (biochemical pActivity 7.22); ITGB2 (biochemical pActivity 7.22)
PD146133: ICAM1 (biochemical pActivity 7.26); ITGAL (biochemical pActivity 7.26); ITGB2 (biochemical pActivity 7.26)
